Gene set: PMC4732855 F5
Species: Homo sapiens
Database: Enrichr library PFOCR Pathways 2023
Study: PMC4732855
Set type: genes read from a pathway figure of a published paper
Resource: https://pfocr.wikipathways.org/

Genes (18):
- CD14 (CD14 molecule)
- DAO (D-amino acid oxidase)
- DAXX (death domain associated protein)
- DUSP9 (dual specificity phosphatase 9)
- ECSIT (ECSIT signaling integrator)
- EGFR (epidermal growth factor receptor)
- FAS (Fas cell surface death receptor)
- FGFR2 (fibroblast growth factor receptor 2)
- FLNA (filamin A)
- IL1A (interleukin 1 alpha)
- MAFK (MAF bZIP transcription factor K)
- MAP2K2 (mitogen-activated protein kinase kinase 2)
- MAP2K7 (mitogen-activated protein kinase kinase 7)
- MAP3K6 (mitogen-activated protein kinase kinase kinase 6)
- MAX (MYC associated transcriptional regulator X)
- PLA2G10 (phospholipase A2 group X)
- PLA2G12B (phospholipase A2 group XIIB)
- POLI (DNA polymerase iota)
